# S100A5

Organism: Homo sapiens
Source: Harmonizome dataset Pathway Commons Protein-Protein Interactions
Set type: interacting protein
Association: protein-protein associations from low-throughput or high-throughput protein-protein interaction data
Measurement: association by data aggregation

S100 calcium binding protein A5. The protein encoded by this gene is a member of the S100 family of proteins containing 2 EF-hand calcium-binding motifs. S100 proteins are localized in the cytoplasm and/or nucleus of a wide range of cells, and involved in the regulation of a number of cellular processes such as cell cycle progression and differentiation. S100 genes include at least 13 members which are located as a cluster on chromosome 1q21. This protein has a Ca2+ affinity 20- to 100-fold higher than the other S100 proteins studied under identical conditions. This protein also binds Zn2+ and Cu2+, and Cu2+ strongly which impairs the binding of Ca2+. This protein is expressed in very restricted regions of the adult brain. [provided by RefSeq, Jul 2008] (NCBI Entrez Gene Database, 6276)

Genes (1):
- AREG (amphiregulin)

Link: http://www.ncbi.nlm.nih.gov/gene/6276
